Organism: Xenopus tropicalis
Source: Alliance of Genome Resources disease annotations
Evidence codes: IEA electronic annotation

Associated genes (1):
- nuf2 (NDC80 kinetochore complex component NUF2): marker via orthology, IEA based on NUF2 (Hsa)

Disease: oral cavity carcinoma in situ
An in situ carcinoma of the oral cavity that is located in the epithelium. It is the most common cause of leukoplakia and associated with the development of squamous cell carcinoma.
Identifier: DOID:0050610
Parent terms: is a head and neck carcinoma; is a mouth disease; is a oral cavity cancer; is a in situ carcinoma
